Organism: Homo sapiens
Source: Harmonizome dataset TISSUES Text-mining Tissue Protein Expression Evidence Scores
Set type: tissue
Association: protein-tissue associations from automated text-mining of biomedical literature
Measurement: association by text-mining

Genes (96):
MACF1, MYB, RPL35, BRIX1, LIF, SRM, GCM2, TRAK2, CHIA, ERG, ACSL1, CPA2, RPS16, MGAM, SCP2, POMP, TRPC4AP, LCMT2, TMEM11, GSAP, RBBP9, BOLL, TRO, CAT, SOD2,
SDCBP, RDH11, CA10, TUB, ACE2, TYR, ARTN, H2AC14, H2AC7, H2AC12, H2AJ, MACROH2A2, H2AC17, H2AB1, H2AB2, H2AZ2, H2AC11, H2AC8, H2AC4, COL18A1, LOX, MACROH2A1, ASNS, KLK15, GSR,
PRODH, TNFRSF11A, VHL, PPP1R1B, PTMS, CLPS, CST4, BCKDHA, CEL, CPB2, TPT1, NRTN, TP63, CDIPT, NDUFAB1, PNLIP, FBL, INS, TPM3, TRIM37, HLA-DMA, CTSA, SORD, KMT2A, PTPN1,
KAT5, SERPINA4, ABCC1, CR1, FBLL1, GAPDH, GPX5, IDH1, GPX4, TSKU, RAC2, GPX1, FGFR1, OLR1, SLC35A2, HBB, SRY, FGF1, CP, IRS1, MB

Gene set: exocarp
The outermost layer of the pericarp of a fruit. The skin or rind of a fruit. (BRENDA Tissue and Enzyme Source Ontology, BTO_0000733)
